GO term: RNA strand-exchange activity
Species: Aspergillus nidulans FGSC A4
Database: Gene Ontology annotations
Description: Facilitates the displacement of one strand of an RNA-RNA duplex and its replacement with a different strand of higher complementarity.
Identifier: GO:0034057
Parent terms: is a double-stranded RNA binding; is a single-stranded RNA binding
Aspect: molecular function
Evidence codes: IBA biological aspect of ancestor

Genes annotated directly (1):
- ANIA_07350 (translation initiation factor 4B): enables, IBA
